Gene list: hydrocephalus
Species: Homo sapiens
Database: Harmonizome dataset HPO Gene-Disease Associations
Description: A cerebral degeneration characterized by an abnormal accumulation of cerebrospinal fluid in the ventricles of the brain, leading to progressive enlargement of the head. (Human Disease Ontology, DOID_10908)
Link: http://compbio.charite.de/hpoweb/showterm?id=HP:0000238
Set type: phenotype
Association: gene-phenotype associations by mapping disease genes to disease phenotypes
Measurement: association by data aggregation

Genes (191):
RECQL4, ROGDI, POMT1, ZNF423, OFD1, HBA1, ZBTB20, GLI3, SOX9, VANGL2, ZIC2, B3GAT3, TSC2, ARL13B, MTM1, TCTN1, TCTN2, RNASEH2A, RBPJ, GLI2, CILK1, PIK3CA, RPGRIP1L, NSUN2, DHCR7,
SUMF1, TP53, ERCC6, CSPP1, SMOC1, FANCE, B3GLCT, ESCO2, SKI, CLCN7, KIF7, FGFR1, KRAS, CRPPA, ARHGAP31, FLNA, FTO, FANCG, AMER1, MIPOL1, CEP41, CEP83, PORCN, POMK, TMEM237,
FNBP4, INPP5E, FANCM, TBX15, HCCS, EOGT, B9D1, L1CAM, COL4A1, ERF, FGFR3, GBA1, VSX1, FREM2, SLC17A5, B9D2, CCDC88C, FANCL, ERCC4, NPHP1, VHL, TYROBP, GUSB, LAMB1, TCIRG1,
SNX10, VANGL1, GPC3, KMT2D, SOX2, HBA2, DNMT3B, FANCI, TGFBR1, BRIP1, MAP2K2, CPLANE1, SHOC2, TREM2, COX7B, NRAS, FGFR2, CTSK, TRPV4, TMEM67, LARGE1, GMPPB, PTCH2, PLG, SF3B4,
DMPK, POMGNT2, DOCK6, FANCF, FLVCR2, ZIC3, IDUA, BUB1B, IFT172, BRAF, ARSB, COL18A1, AKT3, MED12, CC2D2A, POMT2, HRAS, GNAQ, MPDZ, GPSM2, BRCA2, DNAI1, HYLS1, OSTM1, MC1R,
NOTCH2, SMARCB1, PIEZO2, AP1S2, AHI1, SLX4, B3GNT1, WASHC5, WDPCP, FKTN, GFAP, DOK7, NF1, RPGRIP1, MAP2K1, FANCB, FRAS1, PTEN, MMACHC, IDS, PALB2, FBN1, CEP290, CCDC22, PTDSS1,
WNT3, ALG13, FKRP, RAD51C, GRIP1, PIGV, HDAC6, RAPSN, MKS1, PRKAR1A, FANCD2, CLIC2, TSC1, B3GALNT2, KDM6A, FAM111A, RXYLT1, B4GALT1, FANCC, PYCR1, LIG4, TMEM231, POMGNT1, TGFBR2, SUFU,
NOTCH1, DHCR24, FANCA, FAM20C, TMEM138, GALC, MBTPS2, ERCC8, PIK3R2, CCND2, PTCH1, OGDH, FUZ, TNFSF11, TMEM216, ZBTB24
